PD225103
Homo sapiens, Probes & Drugs

Targets (5):
- FBA1: covalent; biochemical pActivity 7.04
- METAP2 (methionyl aminopeptidase 2): biochemical pActivity 5.68
- REP: biochemical pActivity 5.9
- UREA: biochemical pActivity 5.12
- UREB: biochemical pActivity 5.12
